GO term: regulation of cardiac muscle hypertrophy
Species: Sus scrofa
Database: Gene Ontology annotations
Description: Any process that modulates the rate, frequency or extent of the enlargement or overgrowth of all or part of the heart due to an increase in size (not length) of individual cardiac muscle fibers, without cell division.
Identifier: GO:0010611
Parent terms: is a regulation of muscle hypertrophy; is a regulation of muscle adaptation
Regulates: regulates cardiac muscle hypertrophy
Child terms with annotated genes: positive regulation of cardiac muscle hypertrophy (10); negative regulation of cardiac muscle hypertrophy (12); regulation of cardiac muscle hypertrophy in response to stress (4)
Aspect: biological process
Evidence codes: IBA biological aspect of ancestor; IEA electronic annotation; ISS sequence or structural similarity

Genes annotated directly (2):
- BMP10 (bone morphogenetic protein 10): involved in, IEA
- LMCD1 (LIM and cysteine rich domains 1): involved in, IEA; ISS; IBA

Further genes annotated to more specific terms (20):
ADRA1A, ADRA1B, ATP2B4, CAMK2D, CAV3, EDN1, GATA5, GSK3A, HAND2, LMNA, MTPN, NOTCH1, P2RX4, PDE9A, RGS2, SLC9A1, SMAD4, TNFRSF1A, TNFRSF1B, TRPC3
